Organism: Mus musculus
Source: Enrichr library MGI Mammalian Phenotype Level 4 2024
Set type: genes associated with a phenotype
Resource: http://www.informatics.jax.org/

Genes (25):
- Hsp90b1 (heat shock protein 90, beta (Grp94), member 1)
- Nr5a2 (nuclear receptor subfamily 5, group A, member 2)
- Ppp1r8 (protein phosphatase 1, regulatory subunit 8)
- Vps41 (VPS41 HOPS complex subunit)
- Myh9 (myosin, heavy polypeptide 9, non-muscle)
- Dad1 (defender against cell death 1)
- Cops3 (COP9 signalosome subunit 3)
- Pisd (phosphatidylserine decarboxylase)
- Epb41l5 (erythrocyte membrane protein band 4.1 like 5)
- Pprc1 (peroxisome proliferative activated receptor, gamma, coactivator-related 1)
- Rab10 (RAB10, member RAS oncogene family)
- Ctnnb1 (catenin beta 1)
- Fermt2 (fermitin family member 2)
- Mbtps1 (membrane-bound transcription factor peptidase, site 1)
- Afdn (afadin, adherens junction formation factor)
- Wnt3 (WNT family member 3)
- Cripto (cripto, EGF-CFC family member)
- Tsix (X (inactive)-specific transcript, opposite strand)
- Eif4g2 (eukaryotic translation initiation factor 4, gamma 2)
- Rac1 (Rac family small GTPase 1)
- Wls (wntless WNT ligand secretion mediator)
- Trim59 (tripartite motif-containing 59)
- E4f1 (E4F transcription factor 1)
- Pelo (pelota mRNA surveillance and ribosome rescue factor)
- Gpx4 (glutathione peroxidase 4)

Set: Abnormal Germ Layer Development MP:0001674
